# Deficiency of glucose-6-phosphate dehydrogenase

Organism: Homo sapiens
Source: Enrichr library DisGeNET
Set type: genes associated with a disease
Resource: https://www.disgenet.org

Genes (34):
ABO, CA10, CASZ1, CCND1, DECR1, FBXW7, FOSL1, G6PD, GOLGB1, GPI, HBG2, HLA-B, HP, IL10, IL6, LDLR, LMLN, LOC107984055, MSMB, MST1, MTM1, OPN1MW, OPN1MW2, OPN1MW3, OR10A4,
RABEP2, SLC35A2, SLCO1B1, ST14, TMPRSS13, TNF, UBL4A, UGT1A, UGT1A1
